positive regulation of telomere maintenance via telomerase
Gallus gallus, Gene Ontology annotations

Any process that activates or increases the frequency, rate or extent of the addition of telomeric repeats by telomerase.

Identifier: GO:0032212
Synonyms: up regulation of telomere maintenance via telomerase activity; up-regulation of telomere maintenance via telomerase activity; upregulation of telomere maintenance via telomerase activity
Parent terms: is a regulation of telomere maintenance via telomerase; is a positive regulation of telomere maintenance via telomere lengthening; is a positive regulation of DNA biosynthetic process
Regulates: positively regulates telomere maintenance via telomerase
Aspect: biological process
Evidence codes: IEA electronic annotation

Genes annotated directly: involved in, IEA (5):
- PARN (poly(A)-specific ribonuclease)
- POT1 (protection of telomeres 1)
- PTGES3 (prostaglandin E synthase 3)
- ATM (ATM serine/threonine kinase)
- TNKS (tankyrase)
